Organism: Homo sapiens
Source: miEAA, miRTarBase mature

microRNAs (22):
- hsa-miR-1275
- hsa-miR-1296-3p
- hsa-miR-145-5p
- hsa-miR-194-3p
- hsa-miR-3929
- hsa-miR-4271
- hsa-miR-4447
- hsa-miR-4472
- hsa-miR-4478
- hsa-miR-4525
- hsa-miR-4665-5p
- hsa-miR-4723-5p
- hsa-miR-4725-3p
- hsa-miR-5010-5p
- hsa-miR-5580-5p
- hsa-miR-5698
- hsa-miR-6077
- hsa-miR-625-5p
- hsa-miR-6755-5p
- hsa-miR-6780b-5p
- hsa-miR-6870-5p
- hsa-miR-7111-5p

microRNA set: PADI1
